Organism: Homo sapiens
Source: DGIdb

Targets (5):
- CHRM1 (cholinergic receptor muscarinic 1): inhibitor; GuideToPharmacology
- CHRM5 (cholinergic receptor muscarinic 5): inhibitor; GuideToPharmacology
- CHRM2 (cholinergic receptor muscarinic 2): inhibitor; GuideToPharmacology
- CHRM3 (cholinergic receptor muscarinic 3): inhibitor; GuideToPharmacology
- CHRM4 (cholinergic receptor muscarinic 4): inhibitor; GuideToPharmacology

Compound: P-F-HHSID
